polar microtubule
Homo sapiens, miEAA, miRPathDB GO Cellular component mature

microRNAs (2):
- hsa-miR-4477a
- hsa-miR-99a-5p
